Gene set: young adult onset
Species: Homo sapiens
Database: Harmonizome dataset HPO Gene-Disease Associations
Description: Onset of disease at the age of between 16 and 40 years. (Human Phenotype Ontology, HP_0011462)
Link: http://compbio.charite.de/hpoweb/showterm?id=HP:0011462
Set type: phenotype
Association: gene-phenotype associations by mapping disease genes to disease phenotypes
Measurement: association by data aggregation

Genes (7):
ACTG1, ATP1A3, COCH, FBXO7, HJV, TNNI3, VSX1
